# Dengue virus 2 RNA-dependent RNA polymerase NS5 (gene: flavivirus polyprotein)

Organism: Homo sapiens
Source: Enrichr library Virus-Host PPI P-HIPSTer 2020
Set type: human proteins that interact, or are predicted to interact, with a virus or viral protein
Resource: http://phipster.org/

Genes (17):
- APP (amyloid beta precursor protein)
- BAG3 (BAG cochaperone 3)
- BRCA1 (BRCA1 DNA repair associated)
- COQ7 (coenzyme Q7, hydroxylase)
- CTNNB1 (catenin beta 1)
- EP300 (EP300 lysine acetyltransferase)
- GRB2 (growth factor receptor bound protein 2)
- SFN (stratifin)
- STAT1 (signal transducer and activator of transcription 1)
- TERF2 (telomeric repeat binding factor 2)
- TP53 (tumor protein p53)
- YWHAB (tyrosine 3-monooxygenase/tryptophan 5-monooxygenase activation protein beta)
- YWHAE (tyrosine 3-monooxygenase/tryptophan 5-monooxygenase activation protein epsilon)
- YWHAG (tyrosine 3-monooxygenase/tryptophan 5-monooxygenase activation protein gamma)
- YWHAH (tyrosine 3-monooxygenase/tryptophan 5-monooxygenase activation protein eta)
- YWHAQ (tyrosine 3-monooxygenase/tryptophan 5-monooxygenase activation protein theta)
- YWHAZ (tyrosine 3-monooxygenase/tryptophan 5-monooxygenase activation protein zeta)
